PMC9174458-Table 4.xls-CSvB Only Down 281-Unnamed 2
Homo sapiens, Enrichr library Rummagene signatures

Study: PMC9174458
Set type: gene sets mined from supplementary tables of open-access papers
Resource: https://rummagene.com/

Labelled down (78):
KRT77 CTSV UBD SLC10A2 FOXI3 HSF5 NAA25 ASCL5 BMPR1A ACTRT3 IL1A EPHX4 MMGT1 TCTN2 HLX TPRG1L METTL5 MDP1 MBD6 KCNV1 GJB5 ZNF235 BMP15 LRRCC1 SLITRK3
DIRAS2 TMEM14A ANAPC4 NPVF PKD2L1 SHISA3 SLC25A40 TBCCD1 SPA17 OSER1 HHEX NKX2-4 CATSPERT MTX3 SLC9A2 COX19 OR6Y1 A4GNT NKAPL CDC45 HAUS1 HKDC1 PTBP2 KRT39 CD69
WDR53 GATM MAPK8 RAB42 BPIFA3 TMEM17 SMIM33 ZNF518A C1QC OR2K2 SCAND1 SMIM15 CD8A WEE1 PPID RLF SLC33A2 KDR CDC27 CRIP3 IRS1 ENKD1 LYZL6 TTK SDR42E1
ZFAND1 CTSL ASPM
